# RP11-342L8.2

Organism: Homo sapiens
Source: miEAA, NPInter mature

microRNAs (4):
hsa-miR-9-5p, hsa-miR-33a-3p, hsa-miR-379-3p, hsa-miR-33b-3p
